Organism: Homo sapiens
Source: Probes & Drugs

Targets (8):
- F10 (coagulation factor X): cellular pActivity 4.2
- KLK14 (kallikrein related peptidase 14): cellular pActivity 4.9
- KLKB1 (kallikrein B1): cellular pActivity 6.1
- KLK5 (kallikrein related peptidase 5): covalent; biochemical pActivity 8.0; cellular pActivity 8.0
- F2 (coagulation factor II, thrombin): cellular pActivity 5.0
- ST14 (ST14 transmembrane serine protease matriptase): biochemical pActivity 4.2
- ELANE (elastase, neutrophil expressed): biochemical pActivity 4.5
- KLK8 (kallikrein related peptidase 8): cellular pActivity 5.1

Compound: PD170530
